Organism: Caenorhabditis elegans
Source: WormBase anatomy annotations

Genes expressed here (3):
- pes-1 (Forkhead box protein pes-1): WBPaper00001926
- lin-39 (Homeobox protein lin-39): WBPaper00040986
- fkh-2 (Forkhead box protein fkh-2): WBPaper00004461

Structure: Dappp
embryonic cell
Identifier: WBbt:0006520
Parent terms: is a embryonic cell
